# carbohydrate kinase activity

Organism: Macaca mulatta
Source: Gene Ontology annotations
Aspect: molecular function
Evidence codes: IEA electronic annotation

Catalysis of the transfer of a phosphate group, usually from ATP, to a carbohydrate substrate molecule.

Genes annotated directly (1):
- POMK (protein O-mannose kinase): enables, IEA

Further genes annotated to more specific terms (21):
HK2, GCK, PFKP, HK1, GALK1, NAGK, PFKFB2, RBKS, GALK2, HKDC1, PFKL, PFKFB4, PFKM, HK3, EMILIN1, GNE, PFKFB3, FGGY, XYLB, KHK, PFKFB1

Identifier: GO:0019200
Parent terms: is a kinase activity
Child terms with annotated genes: galactokinase activity (2); hexokinase activity (5); ketohexokinase activity (2); ribokinase activity (1); D-xylulokinase activity (1); phosphofructokinase activity (7); N-acylmannosamine kinase activity (2); D-ribulokinase activity (1); N-acetylgalactosamine kinase activity (1); N-acetylglucosamine kinase activity (1)
